# Elevated heart rate

Organism: Homo sapiens
Source: Enrichr library DisGeNET
Set type: genes associated with a disease
Resource: https://www.disgenet.org

Genes (27):
ABCC8, CAVIN1, CNBP, CPOX, DST, ECE1, ELP1, FBP1, FMO3, HMBS, HNF1A, HNF4A, KCNJ11, KCNJ2, KCNQ1, KIF1B, KYNU, PPOX, RET, RYR1, SCN9A, SDHB, SDHC, SDHD, TSHR,
UCP2, VHL
